FAP (Homo sapiens): relations recorded in MSigDB transcription factor motif sets

FAP has its expression controlled by BACH1; CEBPB; FOXC1; FOXN1; HOXA4; HSF1; JUN; LEF1; MEF2A; MYB; NF1; PAX4; POU1F1; POU2F1; SMAD3; STAT5A; STAT5B; TAL1; TCF3; TCF4; VSX1; ZBTB14; ZEB1.